# Charcot-Marie-Tooth disease type 2A1

Organism: Drosophila melanogaster
Source: Alliance of Genome Resources disease annotations
Evidence codes: IEA electronic annotation

A Charcot-Marie-Tooth disease type 2 that has material basis in heterozygous mutation in the KIF1B gene on chromosome 1p36.

Associated genes (1):
- unc-104 (uncoordinated-104): implicated via orthology, IEA based on KIF1B (Hsa), Kif1b (Mmu)

Identifier: DOID:0110154
Synonyms: Charcot-Marie-Tooth disease, axonal, autosomal dominant, type 2A1; Charcot-Marie-Tooth disease, axonal, type 2A1; Charcot-Marie-Tooth disease, neuronal, type 2A1; Charcot-Marie-Tooth neuropathy type 2A1; CMT2A1; hereditary motor and sensory neuropathy IIA1
Parent terms: is a autosomal dominant disease; is a Charcot-Marie-Tooth Disease, Type 2A
